# transient infantile hypertriglyceridemia and hepatosteatosis

Organism: Homo sapiens
Source: GenCC gene-disease validity submissions

Genes (2):
- CREB3L3 (cAMP responsive element binding protein 3 like 3): supportive (autosomal recessive, Orphanet) PMID:26427795
- GPD1 (glycerol-3-phosphate dehydrogenase 1): strong (autosomal recessive, Genomics England PanelApp); strong (autosomal recessive, Labcorp Genetics (formerly Invitae)) PMID:22226083 PMID:29940878; supportive (autosomal recessive, Orphanet) PMID:22226083; strong (autosomal recessive, PanelApp Australia) PMID:22226083 PMID:24549054

Identifier: MONDO:0013771
